Gene list: COPII-mediated vesicle transport
Species: Homo sapiens
Database: Harmonizome dataset Reactome Pathways 2024
Link: https://reactome.org/PathwayBrowser/#/R-HSA-204005
Set type: pathway
Association: protein-pathway associations from curated pathways
Measurement: association by literature curation

Genes (69):
- ANKRD28 (ankyrin repeat domain 28)
- AREG (amphiregulin)
- BET1 (Bet1 golgi vesicular membrane trafficking protein)
- CD59 (CD59 molecule (CD59 blood group))
- CNIH1 (cornichon family member 1)
- CNIH2 (cornichon family AMPA receptor auxiliary protein 2)
- CNIH3 (cornichon family AMPA receptor auxiliary protein 3)
- COL7A1 (collagen type VII alpha 1 chain)
- CSNK1D (casein kinase 1 delta)
- CTSC (cathepsin C)
- CTSZ (cathepsin Z)
- F5 (coagulation factor V)
- F8 (coagulation factor VIII)
- FOLR1 (folate receptor alpha)
- GOLGA2 (golgin A2)
- GORASP1 (golgi reassembly stacking protein 1)
- GOSR2 (golgi SNAP receptor complex member 2)
- GRIA1 (glutamate ionotropic receptor AMPA type subunit 1)
- LMAN1 (lectin, mannose binding 1)
- LMAN1L (lectin, mannose binding 1 like)
- LMAN2 (lectin, mannose binding 2)
- LMAN2L (lectin, mannose binding 2 like)
- MCFD2 (multiple coagulation factor deficiency 2, ER cargo receptor complex subunit)
- NAPA (NSF attachment protein alpha)
- NAPB (NSF attachment protein beta)
- NAPG (NSF attachment protein gamma)
- NSF (N-ethylmaleimide sensitive factor, vesicle fusing ATPase)
- PPP6C (protein phosphatase 6 catalytic subunit)
- PPP6R1 (protein phosphatase 6 regulatory subunit 1)
- PPP6R3 (protein phosphatase 6 regulatory subunit 3)
- PREB (prolactin regulatory element binding)
- RAB1A (RAB1A, member RAS oncogene family)
- RAB1B (RAB1B, member RAS oncogene family)
- SAR1B (secretion associated Ras related GTPase 1B)
- SCFD1 (sec1 family domain containing 1)
- SEC13 (SEC13 homolog, nuclear pore and COPII component)
- SEC16A (SEC16 homolog A, endoplasmic reticulum export factor)
- SEC16B (SEC16 homolog B, endoplasmic reticulum export factor)
- SEC22A (SEC22 homolog A, vesicle trafficking protein)
- SEC22B (SEC22 homolog B, vesicle trafficking protein)
- SEC22C (SEC22 homolog C, vesicle trafficking protein)
- SEC23A (SEC23 homolog A, COPII component)
- SEC23IP (SEC23 interacting protein)
- SEC24A (SEC24 homolog A, COPII component)
- SEC24B (SEC24 homolog B, COPII component)
- SEC24C (SEC24 homolog C, COPII component)
- SEC24D (SEC24 homolog D, COPII component)
- SEC31A (SEC31 homolog A, COPII component)
- SEC31B (SEC31 homolog B, COPII component)
- SERPINA1 (serpin family A member 1)
- STX17 (syntaxin 17)
- STX5 (syntaxin 5)
- TBC1D20 (TBC1 domain family member 20)
- TFG (trafficking from ER to golgi regulator)
- TGFA (transforming growth factor alpha)
- TMED10 (transmembrane p24 trafficking protein 10)
- TMED2 (transmembrane p24 trafficking protein 2)
- TRAPPC1 (trafficking protein particle complex subunit 1)
- TRAPPC10 (trafficking protein particle complex subunit 10)
- TRAPPC2 (trafficking protein particle complex subunit 2)
- TRAPPC2L (trafficking protein particle complex subunit 2L)
- TRAPPC3 (trafficking protein particle complex subunit 3)
- TRAPPC4 (trafficking protein particle complex subunit 4)
- TRAPPC5 (trafficking protein particle complex subunit 5)
- TRAPPC6A (trafficking protein particle complex subunit 6A)
- TRAPPC6B (trafficking protein particle complex subunit 6B)
- TRAPPC9 (trafficking protein particle complex subunit 9)
- USO1 (USO1 vesicle transport factor)
- YKT6 (YKT6 vesicular SNARE protein)
